IFT172 (Homo sapiens): relations recorded in curated interaction databases

IFT172 interacts with ABTB2 (BioGRID) [PMID 33961781]; ARL14EP (BioGRID) [PMID 35831314]; BCAR1 (BioGRID) [PMID 33001583]; CDC14A (BioGRID) [PMID 28675297]; CFAP184 (BioGRID) [PMID 33961781]; CILK1 (IntAct/BioGRID) [PMID 27173435]; CLUAP1 (IntAct/BioGRID) [PMID 27173435, 29615496]; CORO1A (IntAct/BioGRID) [PMID 26186194, 28514442, 33961781]; DISC1 (IntAct) [PMID 31413325]; DNAJA2 (BioGRID) [PMID 33961781]; DNAJC7 (IntAct/BioGRID) [PMID 28514442, 33961781]; DUSP16 (BioGRID) [PMID 33961781]; EGLN3 (BioGRID) [PMID 26972000]; EIF3I (IntAct/BioGRID) [PMID 30021884]; FGF8 (IntAct/BioGRID) [PMID 28514442, 33961781]; HUWE1 (BioGRID) [PMID 35831314]; IFT20 (IntAct/BioGRID) [PMID 27173435, 29615496]; IFT22 (IntAct/BioGRID) [PMID 27173435, 33961781]; IFT25 (IntAct/BioGRID) [PMID 27173435, 35271311]; IFT27 (IntAct/BioGRID) [PMID 27173435, 33961781]; IFT46 (IntAct/BioGRID) [PMID 27173435, 33961781]; IFT52 (IntAct/BioGRID) [PMID 27173435]; IFT56 (IntAct/BioGRID) [PMID 27173435]; IFT57 (IntAct/BioGRID) [PMID 26186194, 27173435, 28514442, 33961781]; IFT70A (IntAct/BioGRID) [PMID 27173435, 28514442, 33961781].
IFT172 interacts with IFT70B (IntAct/BioGRID) [PMID 27173435, 28514442, 33961781]; IFT74 (IntAct/BioGRID) [PMID 27173435]; IFT80 (IntAct/BioGRID) [PMID 27173435]; IFT81 (IntAct/BioGRID) [PMID 27173435, 35831314]; IFT88 (IntAct/BioGRID) [PMID 27173435, 35831314]; ISOC2 (IntAct/BioGRID) [PMID 28514442]; KATNIP (IntAct) [PMID 26714646]; KIF3B (BioGRID) [PMID 35831314]; KRBA1 (IntAct/BioGRID) [PMID 28514442, 33961781]; KRT2 (BioGRID) [PMID 33961781]; KXD1 (BioGRID) [PMID 33961781]; LCA5 (IntAct/BioGRID) [PMID 26638075]; LCOR (IntAct) [PMID 35914814]; LHX3 (BioGRID/HPRD) [PMID 10788441]; LHX4 (BioGRID/HPRD) [PMID 10788441]; MINDY4 (BioGRID) [PMID 29795372]; NEK4 (IntAct/BioGRID) [PMID 25798074]; NUDC (IntAct/BioGRID) [PMID 27173435]; PCM1 (IntAct/BioGRID) [PMID 26638075, 34079125]; RET (BioGRID) [PMID 26638075, 34079125]; SNAPC4 (BioGRID) [PMID 33961781]; SPG11 (IntAct); SQSTM1 (BioGRID) [PMID 34079125]; STIP1 (BioGRID) [PMID 33239621]; TFPI2 (BioGRID) [PMID 33961781].
IFT172 interacts with TIPARP (BioGRID) [PMID 35439318]; TP53 (BioGRID) [PMID 32807901]; TRAF3IP1 (IntAct/BioGRID) [PMID 27173435]; TRAK1 (BioGRID) [PMID 33961781]; TSC22D4 (BioGRID) [PMID 26186194]; ZC2HC1C (BioGRID) [PMID 33961781].
IFT172 is in a complex with CLUAP1 (IntAct) [PMID 14681455, 22118932, 23945166, 26498262, 26980730, 29272450]; IFT20 (IntAct/CORUM) [PMID 14681455, 22118932, 23945166, 26498262, 26980730, 29272450]; IFT22 (IntAct/CORUM) [PMID 14681455, 22118932, 23945166, 26498262, 26980730, 29272450]; IFT25 (IntAct/CORUM) [PMID 14681455, 22118932, 23945166, 26498262, 26980730, 29272450]; IFT27 (IntAct/CORUM) [PMID 14681455, 22118932, 23945166, 26498262, 26980730, 29272450]; IFT46 (IntAct/CORUM) [PMID 14681455, 22118932, 23945166, 26498262, 26980730, 29272450]; IFT52 (IntAct/CORUM) [PMID 14681455, 22118932, 23945166, 26498262, 26980730, 29272450]; IFT56 (IntAct/CORUM) [PMID 14681455, 22118932, 23945166, 26498262, 26980730, 29272450]; IFT57 (IntAct/CORUM) [PMID 14681455, 22118932, 23945166, 26498262, 26980730, 29272450]; IFT70B (IntAct/CORUM) [PMID 14681455, 22118932, 23945166, 26498262, 26980730, 29272450]; IFT74 (IntAct/CORUM) [PMID 14681455, 22118932, 23945166, 26498262, 26980730, 29272450]; IFT80 (IntAct/CORUM) [PMID 14681455, 22118932, 23945166, 26498262, 26980730, 29272450]; IFT81 (IntAct/CORUM) [PMID 14681455, 22118932, 23945166, 26498262, 26980730, 29272450]; IFT88 (IntAct/CORUM) [PMID 14681455, 22118932, 23945166, 26498262, 26980730, 29272450]; TRAF3IP1 (IntAct/CORUM) [PMID 14681455, 22118932, 23945166, 26498262, 26980730, 29272450].